# extrinsic component of membrane

Organism: Homo sapiens
Source: Harmonizome dataset COMPARTMENTS Curated Protein Localization Evidence Scores
Set type: cellular component
Association: protein-cellular component associations by integrating evidence from manual literature curation
Measurement: association by literature curation

The component of a membrane consisting of gene products and protein complexes that are loosely bound to one of its surfaces, but not integrated into the hydrophobic region. (Gene Ontology, GO_0019898)

Genes (149):
- TPR (translocated promoter region, nuclear basket protein)
- ALOX15B (arachidonate 15-lipoxygenase type B)
- WDFY3 (WD repeat and FYVE domain containing 3)
- MITD1 (microtubule interacting and trafficking domain containing 1)
- CYLD (CYLD lysine 63 deubiquitinase)
- PRNP (prion protein (Kanno blood group))
- FCN1 (ficolin 1)
- GNG5 (G protein subunit gamma 5)
- TIAM1 (TIAM Rac1 associated GEF 1)
- MICALL1 (MICAL like 1)
- NCF1C (neutrophil cytosolic factor 1C (pseudogene))
- NCF1 (neutrophil cytosolic factor 1)
- SNX5 (sorting nexin 5)
- GNA15 (G protein subunit alpha 15)
- GNAT2 (G protein subunit alpha transducin 2)
- NLRP10 (NLR family pyrin domain containing 10)
- TOR1A (torsin family 1 member A)
- RAC1 (Rac family small GTPase 1)
- SNX18 (sorting nexin 18)
- SNX10 (sorting nexin 10)
- SNX16 (sorting nexin 16)
- GNB1 (G protein subunit beta 1)
- TGM3 (transglutaminase 3)
- STOML2 (stomatin like 2)
- GNAS (GNAS complex locus)
- S100A6 (S100 calcium binding protein A6)
- CUBN (cubilin)
- NDUFAF5 (NADH:ubiquinone oxidoreductase complex assembly factor 5)
- FES (FES proto-oncogene, tyrosine kinase)
- FER (FER tyrosine kinase)
- SNX9 (sorting nexin 9)
- GNGT2 (G protein subunit gamma transducin 2)
- EEA1 (early endosome antigen 1)
- SNX33 (sorting nexin 33)
- APC2 (APC regulator of Wnt signaling pathway 2)
- MUC16 (mucin 16, cell surface associated)
- SCUBE1 (signal peptide, CUB domain and EGF like domain containing 1)
- FERMT2 (FERM domain containing kindlin 2)
- BLOC1S6 (biogenesis of lysosomal organelles complex 1 subunit 6)
- MTMR3 (myotubularin related protein 3)
- CYTH3 (cytohesin 3)
- HID1 (HID1 domain containing)
- EZR (ezrin)
- IQGAP1 (IQ motif containing GTPase activating protein 1)
- USP8 (ubiquitin specific peptidase 8)
- CDK16 (cyclin dependent kinase 16)
- RACGAP1 (Rac GTPase activating protein 1)
- ALOX15 (arachidonate 15-lipoxygenase)
- NTRK1 (neurotrophic receptor tyrosine kinase 1)
- JAKMIP1 (janus kinase and microtubule interacting protein 1)
- ESYT3 (extended synaptotagmin 3)
- PACSIN2 (protein kinase C and casein kinase substrate in neurons 2)
- GFRA3 (GDNF family receptor alpha 3)
- CRIPTO (cripto, EGF-CFC family member)
- TAMM41 (TAM41 mitochondrial translocator assembly and maintenance homolog)
- CTNNB1 (catenin beta 1)
- BST1 (bone marrow stromal cell antigen 1)
- GFRA2 (GDNF family receptor alpha 2)
- PLG (plasminogen)
- CDH1 (cadherin 1)
- GFRA1 (GDNF family receptor alpha 1)
- SERPINE2 (serpin family E member 2)
- PML (PML nuclear body scaffold)
- AAK1 (AP2 associated kinase 1)
- FOLR3 (folate receptor gamma)
- UMOD (uromodulin)
- PLAUR (plasminogen activator, urokinase receptor)
- GOLGA3 (golgin A3)
- FARP1 (FERM, ARH/RhoGEF and pleckstrin domain protein 1)
- ERRFI1 (ERBB receptor feedback inhibitor 1)
- CNTFR (ciliary neurotrophic factor receptor)
- DNAJA3 (DnaJ heat shock protein family (Hsp40) member A3)
- JUP (junction plakoglobin)
- DMBT1 (deleted in malignant brain tumors 1)
- SYTL4 (synaptotagmin like 4)
- EPN3 (epsin 3)
- HCK (HCK proto-oncogene, Src family tyrosine kinase)
- CAV2 (caveolin 2)
- CDH2 (cadherin 2)
- CYTH1 (cytohesin 1)
- GNG3 (G protein subunit gamma 3)
- CTNNA1 (catenin alpha 1)
- SYTL2 (synaptotagmin like 2)
- GML (glycosylphosphatidylinositol anchored molecule like)
- ESYT2 (extended synaptotagmin 2)
- GCOM1 (GCOM1, MYZAP-POLR2M combined locus)
- SYTL1 (synaptotagmin like 1)
- SYT6 (synaptotagmin 6)
- GNB2 (G protein subunit beta 2)
- GNG2 (G protein subunit gamma 2)
- GNA13 (G protein subunit alpha 13)
- ATG2A (autophagy related 2A)
- GNA14 (G protein subunit alpha 14)
- GNAI1 (G protein subunit alpha i1)
- ATG2B (autophagy related 2B)
- GNA11 (G protein subunit alpha 11)
- GNA12 (G protein subunit alpha 12)
- GNAI3 (G protein subunit alpha i3)
- GNAI2 (G protein subunit alpha i2)
- GNAL (G protein subunit alpha L)
- DLG4 (discs large MAGUK scaffold protein 4)
- GNAT3 (G protein subunit alpha transducin 3)
- GNAQ (G protein subunit alpha q)
- GNAZ (G protein subunit alpha z)
- GNAO1 (G protein subunit alpha o1)
- GNAT1 (G protein subunit alpha transducin 1)
- PCSK9 (proprotein convertase subtilisin/kexin type 9)
- SARM1 (sterile alpha and TIR motif containing 1)
- RGS7 (regulator of G protein signaling 7)
- FRMD3 (FERM domain containing 3)
- RGS9 (regulator of G protein signaling 9)
- FRMD5 (FERM domain containing 5)
- RS1 (retinoschisin 1)
- EPB41L1 (erythrocyte membrane protein band 4.1 like 1)
- EPB41L3 (erythrocyte membrane protein band 4.1 like 3)
- RGS6 (regulator of G protein signaling 6)
- FARP2 (FERM, ARH/RhoGEF and pleckstrin domain protein 2)
- BCL2L11 (BCL2 like 11)
- MAL (mal, T cell differentiation protein (MAL blood group))
- RDX (radixin)
- CNR2 (cannabinoid receptor 2)
- EPB41L5 (erythrocyte membrane protein band 4.1 like 5)
- EPB41L2 (erythrocyte membrane protein band 4.1 like 2)
- GNGT1 (G protein subunit gamma transducin 1)
- ST14 (ST14 transmembrane serine protease matriptase)
- ARSA (arylsulfatase A)
- MYLIP (myosin regulatory light chain interacting protein)
- H2BC1 (H2B clustered histone 1)
- NUMB (NUMB endocytic adaptor protein)
- ASPSCR1 (ASPSCR1 tether for SLC2A4, UBX domain containing)
- DTNA (dystrobrevin alpha)
- GNG13 (G protein subunit gamma 13)
- GNG12 (G protein subunit gamma 12)
- GNG11 (G protein subunit gamma 11)
- GNG10 (G protein subunit gamma 10)
- GNG8 (G protein subunit gamma 8)
- GNG4 (G protein subunit gamma 4)
- EPB41 (erythrocyte membrane protein band 4.1)
- S100A10 (S100 calcium binding protein A10)
- EPB41L4B (erythrocyte membrane protein band 4.1 like 4B)
- EPB41L4A (erythrocyte membrane protein band 4.1 like 4A)
- RGS11 (regulator of G protein signaling 11)
- SOX10 (SRY-box transcription factor 10)
- MSN (moesin)
- MFGE8 (milk fat globule EGF and factor V/VIII domain containing)
- APOE (apolipoprotein E)
- NF2 (NF2, moesin-ezrin-radixin like (MERLIN) tumor suppressor)
- GNG7 (G protein subunit gamma 7)
- ANXA2 (annexin A2)
